Organism: Homo sapiens
Source: Alliance of Genome Resources disease annotations
Evidence codes: IAGP association of genotype and phenotype

Associated genes (1):
- YWHAZ (tyrosine 3-monooxygenase/tryptophan 5-monooxygenase activation protein zeta): implicated, IAGP

Disease: Popov-Chang syndrome
An autosomal dominant intellectual developmental disorder characterized by global developmental delay and impaired intellectual development with poor or absent speech that has material basis in heterozygous mutation in the YWHAZ gene on chromosome 8q22.
Identifier: DOID:0070709
Synonyms: NEDISDF; neurodevelopmental disorder with impaired speech and dysmorphic features; POPCHAS
Parent terms: is a autosomal dominant intellectual developmental disorder; is a speech disorder
